# dre-miR-140

Organism: Danio rerio
Source: miRecords validated targets

Validated targets (1):
- pdgfra (platelet-derived growth factor receptor, alpha polypeptide): PMID 18264099
